# GOBP_CELL_JUNCTION_DISASSEMBLY

Organism: Mus musculus
Source: MSigDB 2026.2.Mm, GO biological process

cell junction disassembly

Members (39):
Abcc8, Adgrb3, Adgrg1, Arf6, C1qa, C1qb, C1qc, C1ql1, C3, Casp3, Cd47, Cdk5, Cul5, Cx3cr1, Dusp3, Epha4, Fer, Il1b, Iqsec1, Itgam, Itgb1, Kcnk13, Map4k4, Mapre2, Mylk3,
Ngef, Pak4, Pik3r1, Plxnc1, Prickle1, Rhou, Sarm1, Snai2, Ston1, Tgfb3, Tgfbr1, Trem2, Vangl2, Xkr8

Exact source: GO:0150146
